Organism: Gallus gallus
Source: Gene Ontology annotations
Aspect: molecular function
Evidence codes: IBA biological aspect of ancestor; IEA electronic annotation; ISS sequence or structural similarity

Genes annotated directly (8):
- BCL6 (BCL6 transcription repressor): enables, IEA; IBA
- E2F6 (E2F transcription factor 6): contributes to, IEA | enables, IEA
- MAX (MYC associated factor X): contributes to, IEA
- MXD3 (MAX dimerization protein 3): contributes to, IEA
- MXI1 (MAX interactor 1, dimerization protein): contributes to, IEA
- NFE2L1 (nuclear factor, erythroid 2 like 1): enables, ISS PMID:15308669; ISS PMID:29149604
- TCF21 (transcription factor 21): enables, ISS
- ZBTB14 (zinc finger and BTB domain containing 14): enables, IEA; IBA

Genes annotated directly: enables, IBA (19):
- ZBTB24 (zinc finger and BTB domain containing 24)
- PPARG (peroxisome proliferator-activated receptor gamma)
- ZC3H6 (zinc finger CCCH-type containing 6)
- KCNIP3 (potassium voltage-gated channel interacting protein 3)
- ZBTB20 (zinc finger and BTB domain containing 20)
- ZBTB17 (zinc finger and BTB domain containing 17)
- FOXP4 (forkhead box P4)
- ZNF467 (zinc finger protein 467)
- ZBTB34 (zinc finger and BTB domain containing 34)
- INSM2 (INSM transcriptional repressor 2)
- PPP1R36 (protein phosphatase 1 regulatory subunit 36)
- A0A8V0X3P4
- GFI1B (growth factor independent 1B transcriptional repressor)
- P79775
- ZC3H4 (zinc finger CCCH-type containing 4)
- TGIF2 (TGFB induced factor homeobox 2)
- ZBTB26 (zinc finger and BTB domain containing 26)
- ZNF131 (zinc finger protein 131)
- FOXP1 (forkhead box P1)

Genes annotated directly: enables, IEA (129):
ZBTB8A, GATA3, ASCL2, ZBTB46, PRDM1, PRDM12, NR2F1, A0A8V1A7R6, ETV3, CTCF, PRDM2, HAND1, ELK3, FOXK1, POU4F2, MLXIPL, SATB1, OVOL3, NKX3-2, BACH2, VAX1, A0A8V0XFM8, A0A8V0YFC0, HES1, NR2F2,
ASCL1, IRX2, MYC, PROX1, BHLHE41, SOX30, ASCL4, TFEC, ZNF536, NKX6-3, E4F1, KLF8, NFATC3, IKZF5, EN1, LOC107053919, BCL11A, A0A8V0YNK0, MNT, BATF3, YY2, CDX2, NR2F6, NFIL3, TFAP2C,
HOXD9, TBX21, TBX15, IRX1, GLIS2, TCFL5, HOXB13, PROX2, FOXK2, HSF1, NFX1, ETS2, HIVEP1, ZBTB18, E2F8, TBX3, SAMD7, A0A8V0XME4, NFATC2, FEZF2, TCF7L2, JUN, ZNF750, LOC107048990, CUX2,
GFI1, CREB3L1, GSC, ZEB1, BACH1, NR1D1, ZFHX3, ZNF148, HHEX, KLF12, ZBTB21, ZBTB32, DACH1, VSX2, SKIL, MSX1, OTP, A0A8V0ZEX7, PRDM16, BHLHE40, FERD3L, IRF8, SMAD5, PRRX1, ZEB2,
NR1D2, ETV7, HEYL, TBX2, PRDM5, FOXO1, ZNF800, ARX, E2F7, GLIS1, PAX6, FOXQ1, HIC1, SP3, FEZF1, POU4F1, DEAF1, ZNF7L, ZNF652, NKX6-2, HEY1, GTF2IRD1, PURA, NR3C1, TCF3,
SREBF2, HINFP, ZNF76, NFKB1

Genes annotated directly: enables, IBA; IEA (9):
A0A8V0YYW8, AEBP1, FOXP2, HESX1, PPARA, REST, TGIF1, ZBTB5, ZGPAT

GO term: DNA-binding transcription repressor activity, RNA polymerase II-specific
A DNA-binding transcription factor activity that represses or decreases the transcription of specific gene sets transcribed by RNA polymerase II.
Identifier: GO:0001227
Synonyms: RNA polymerase II transcription regulatory region sequence-specific DNA binding transcription factor activity involved in negative regulation of transcription; transcriptional repressor activity, RNA polymerase II transcription regulatory region sequence-specific DNA binding
Parent terms: is a DNA-binding transcription factor activity, RNA polymerase II-specific; is a DNA-binding transcription repressor activity
